Organism: Homo sapiens
Source: Harmonizome
Protein domains predicted for gene products based on sequence similarity to known domain signatures

DICER1, DROSHA, MRPL44 (Ribonuclease III domain)
MRPL1, RPL10A, RSL1D1 (Ribosomal protein L1-like)
IRGC, IRGM, IRGQ (IRG-type guanine nucleotide-binding (G) domain)
TMEM40 (Transmembrane protein 40)
UQCRFS1 (Rieske iron-sulphur protein, C-terminal)
SMARCA4 (SWI/SNF complex subunit BRG1)
FASTK (Fas activated serine/threonine kinase FAST)
ATP5F1A, ATP5F1B, ATP6V1A, ATP6V1B1, ATP6V1B2 (ATPase, alpha/beta subunit, nucleotide-binding domain, active site)
SNCG (Gamma-synuclein)
EARS2 (Aminoacyl-tRNA synthetase, class I, anticodon-binding)
SPATA2L (Spermatogenesis-associated protein 2-like protein)
ATG5 (Autophagy-related protein 5)
ADSL (Adenylosuccinate lyase C-terminal)
MED16 (Mediator complex, subunit Med16)
PLD1, PLD2 (Phospholipase D family)
DNM1, DNM1L, DNM2, DNM3, MX1, MX2 (Dynamin, GTPase region, conserved site)
GNA12, GNA13 (G-protein alpha subunit, group 12)
CLU, CLUL1 (Clusterin, N-terminal)
MAFA (Transcription factor MafA)
GALT (Galactose-1-phosphate uridyl transferase, class I His-active site)
DEF8, RUBCN, RUBCNL, PLEKHM1, PLEKHM3 (Domain of unknown function DUF4206)
TIMM21 (Mitochondrial import inner membrane translocase subunit Tim21)
ORC4 (Origin recognition complex, subunit 4)
GPC1, GPC2, GPC3, GPC4, GPC5, GPC6 (Glypican)
RPS13 (Ribosomal protein S13/S15, N-terminal)
ADSS2, ADSS1 (Adenylosuccinate synthetase)
DNM1, DNM1L, DNM2, DNM3, MX1, MX2 (Dynamin central domain)
CDH1 (E-cadherin)
MUTYH, NTHL1, OGG1 (Helix-turn-helix, base-excision DNA repair, C-terminal)
RPS11 (Ribosomal protein S17, archaeal/eukaryotic)

Collection: InterPro Predicted Protein Domain Annotations
